Organism: Danio rerio
Source: Gene Ontology annotations
Aspect: molecular function
Evidence codes: ISS sequence or structural similarity

Genes annotated directly (1):
- prmt6 (protein arginine methyltransferase 6): enables, ISS

GO term: histone H2AR3 methyltransferase activity
Catalysis of the reaction: S-adenosyl-L-methionine + (histone H2A)-arginine (position 3) = S-adenosyl-L-homocysteine + (histone H2A)-N-methyl-arginine (position 3). This reaction is the addition of a methyl group to the arginine residue at position 3 of histone H2A.
Identifier: GO:0070612
Synonyms: histone H2AR3 arginine methyltransferase activity; histone methylase activity (H2A-R3 specific); histone methyltransferase activity (H2A-R3 specific); histone-arginine N-methyltransferase activity (H2A-R3 specific); histone-H2AR3 methyltransferase activity
Parent terms: is a protein-arginine N-methyltransferase activity; is a histone H2A methyltransferase activity
